Organism: Caenorhabditis elegans
Source: Alliance of Genome Resources disease annotations
Evidence codes: IEA electronic annotation

Associated genes (1):
- gex-2 (Cytoplasmic FMR1-interacting protein homolog): implicated via orthology, IEA based on CYFIP2 (Hsa)

Disease: developmental and epileptic encephalopathy 65
A developmental and epileptic encephalopathy characterized by onset in the first months to years of life of various types of intractable seizures, severe to profound psychomotor developmental delay, and mild facial dysmorphism that has material basis in heterozygous mutation in the CYFIP2 gene on chromosome 5q33.
Identifier: DOID:0080430
Synonyms: CYFIP2-related condition; CYFIP2-RELATED NEURODEVELOPMENTAL DISORDER; DEE65; early infantile epileptic encephalopathy 65; EIEE65
Parent terms: is a early infantile epileptic encephalopathy; is a autosomal dominant disease; is a developmental and epileptic encephalopathy
